synaptonemal complex
Homo sapiens, Harmonizome dataset COMPARTMENTS Curated Protein Localization Evidence Scores

A proteinaceous scaffold found between homologous chromosomes during meiosis. (Gene Ontology, GO_0000795)

Set type: cellular component
Association: protein-cellular component associations by integrating evidence from manual literature curation
Measurement: association by literature curation

Genes (29):
BLM SYCP2 FKBP6 SYCE3 STAG3 P3H4 UBE2I MLH1 SYCE2 MSH5 MLH3 SYCE1 MSH4 TEX11 HSPA2 SMC3 TEX12 SYCE1L SYCP1 WAPL RAD21L1 RPA1 REC8 RNF212 CCNB1IP1
LIG3 INCENP SMC1B RAD51
